Organism: Mus musculus
Source: MSigDB 2026.2.Mm, Mammalian Phenotype Ontology

Members (8):
Foxn1, Sox18, Rhbdf2, Eda, Ticrr, Hoxc13, Sp6, Hr

Set: MP_HAIRLESS
having no hair at any time throughout lifespan, generally referring to primary genetic hairlessness
Exact source: MP:0003815
